# Unclassified voltage-gated chloride channel subunits (CL-VG-U)

Organism: Drosophila melanogaster
Source: FlyBase gene groups

Members (2):
- GPHR (Golgi pH Regulator)
- subdued (subdued)

Identifier: FBgg0000557
Parent terms: subgroup of Voltage-gated chloride channel subunits (CL-VG)
